# transactivator

Organism: Homo sapiens
Source: Harmonizome dataset GeneRIF Biological Term Annotations
Set type: biological term
Association: gene-biological term associations from literature-supported statements describing functions of genes
Measurement: association by literature curation

Genes (64):
CITED4, NFKB1, TCF4, BRD4, HIF1A, CXCL8, HGF, MFGE8, CREB1, ATF1, EPHX1, RELA, CSNK2B, NOS2, XBP1, MIR125B1, EZH2, TRIB3, FOXM1, ANGPT2, GATA4, NCOA1, VEGFA, ADA, TP63,
PRDM1, NANOG, CSNK2A1, GSK3B, PTTG1, LDLR, HNRNPK, PML, STAT3, CDX2, KLF5, HLA-DRB1, MUC4, SNAP23, VHL, TAL1, CEBPB, HIF1AN, GATA1, IRF8, CDKN1C, RBPJ, SIRT1, CCNT1, IFNG,
CIITA, TRAF4, TGFB1, MGARP, PRKACA, TP53, DPYD, SPI1, SP1, NR2E1, RELB, DPP4, TERT, CDK4
